Set: bmi1
Species: Homo sapiens
Database: Harmonizome dataset GeneRIF Biological Term Annotations
Description: BMI1 proto-oncogene, polycomb ring finger.  (NCBI Entrez Gene Database, 648)
Set type: biological term
Association: gene-biological term associations from literature-supported statements describing functions of genes
Measurement: association by literature curation

Genes (101):
ABCB1, ABCG2, ABL1, AKT1, ALDH1A1, BCL2, BCOR, BMAL1, BMI1, BTRC, CADM1, CBX4, CBX8, CCND1, CCNE1, CD34, CDKN1A, CDKN2A, CIP2A, CTNNB1, CTSB, CUL3, CXCL12, EGFR, ESRRA,
EZH2, FALEC, FLT4, FOXF1, FOXG1, FOXO1, GSK3B, HOXA9, HOXA@, HOXB4, HOXB9, HOXC13, HRAS, ID1, IL1RAP, KIF1B, KLF4, KMT2A, LGR5, MAPK7, MIR135A1, MIR135A2, MIR141, MIR15A, MIR16-1,
MIR16-2, MIR194-1, MIR200B, MIR200C, MIR203A, MIR218-1, MIR30E, MIR320A, MIR328, MKI67, MMP2, MMP9, MYC, MYCN, NANOG, NFKB1, NRP2, PBX1, PCGF2, PGR, PLAUR, PMAIP1, PRC1, PROM1, PROX1,
PTEN, PTP4A2, RAC1, RELA, RING1, RNF2, RUNX1, SALL4, SERPINE1, SHH, SMAD4, SOX2, SP1, SPOP, TCF3, TCF4, TERT, TOP2A, TWIST1, USP22, VEGFA, WNT1, WNT5A, WWOX, YAP1,
YBX1
